Organism: Bos taurus
Source: Gene Ontology annotations
Aspect: biological process
Evidence codes: IEA electronic annotation; ISS sequence or structural similarity

Genes annotated directly (4):
- INPP5K (inositol polyphosphate-5-phosphatase K): involved in, IEA
- NPR3 (natriuretic peptide receptor 3): involved in, ISS
- HYAL2 (hyaluronidase 2): involved in, ISS
- HAS2 (hyaluronan synthase 2): involved in, ISS

GO term: positive regulation of urine volume
Any process that increases the amount of urine excreted from the body over a unit of time.
Identifier: GO:0035810
Synonyms: elevation of urinary volume; increase in urine flow
Parent terms: is a regulation of urine volume
